Organism: Arabidopsis thaliana
Source: AGRIS AtRegNet (part 2 of 3)

DAP-seq targets, PMID 27203113, continued:
AT4G32272, AT1G27490, ZW18, AT3G47400, AT5G09560, AT1G48010, NAP57, ZIP3, IPT5, AT1G45180, AT4G06571, TRM17, GAF1, AT5G24460, RCI3, AT1G70740, MAP65-8, AT5G22490, AT3G06778, AT4G14970, AT1G30475, AT2G11210, AT4G07583, GUT15, AT1G15010,
AT1G66660, AT1G08390, AT5G60190, AT4G37705, AT2G16367, GSTU9, BXL3, NdhM, AT3G07460, CDF1, AT1G69543, AT3G46540, AT5G07730, AT2G01220, PUB39, AT5G17100, AT5G31962, MIR396b, AT5G61680, AT3G53810, EXPA15, AOC1, AT5G44600, AT1G16270, AT5G62280,
ASP2, AT2G13940, AT5G12940, UNE12, RBOHA, AT1G17744, PDF2, AT5G19172, AT3G16175, AT2G35945, AT1G12130, AT4G38100, AT2G44530, CAT1, EXGT-A3, HAT3, EXPA17, SMC6A, AT4G31805, SDG16, GPP1, AT3G47180, LBD29, MEMB11, BBX13,
AT3G45260, PMSR4, AT3G45070, AT1G03830, EXO70H3, AT2G17460, STN7, MIR867, PLDALPHA1, CHX6A, AT2G03550, SCL28, FLA12, ECA4, AT2G31520, AT4G33960, AT3G10720, AT5G03445, CYP705A9, AT3G60680, UMAMIT22, AT1G11360, PEPKR1, AT4G30660, AT3G14190,
CLE26, AT1G22910, AT1G18470, AT5G66240, AT1G75620, CKX7, AT5G18160, AT1G20530, AT2G47530, AT3G14205, AT5G17460, FUT6, RPS10, CAT2, AT2G02060, MORF3, AT3G10610, HAP13, AT2G47890, WIH1, AT5G01050, PDIL2-3, AT5G12085, ROPGEF14, CSA1,
AT3G18190, AT1G49032, BIM3, GA20OX1, AT1G73560, AT3G17520, CPK14, ATCHX7, AT1G65481, AT5G13350, CLC-F, ABCB16, PLA-I{beta]2, KLCR3, AT4G02750, AT1G29965, AT3G50150, AT1G61750, AT5G47020, AT1G31780, AT1G42924, FRS12, AT5G18840, AT1G67160, ROPGEF9,
AT5G01215, AT1G51250, LCR38, AT5G66720, AT1G11660, emb1441, SCAMP3, SUP, AT1G57570, GASA2, ERF38, ACT1, MIR157d, AT1G52960, AT3G09870, AT2G18010, AT4G27250, TBL45, MYB96, AT5G04210, MUR1, AT1G76980, AT4G01505, DGK6, SAMC1,
AT5G55040, TRIP-1, DPA, EID1, FEZ, ENODL22, AT5G52940, AT3G08505, AT2G24240, YSL2, AT5G55420, SDR3, AT2G27980, MIR172a, AT5G04500, AT2G03000, AT3G55160, AT3G55430, AT1G05510, MEKK1, AT3G57030, AT3G42550, AT1G78250, AT1G53350, ABCG13,
RR20, AT3G44035, AT5G62820, AT4G03728, AT5G21940, AT3G60270, AT1G05650, HB33, NRT1.1, AT2G46572, TMM, GSTF2, AT1G31050, PFD3, sks18, AT4G39830, AT4G28703, AT5G26060, MAP70-4, EXPA9, ARI10, ABCA1, AT4G28915, AT2G28780, AT4G09500,
AT3G06690, ATARCA, AT4G35030, AT5G21105, AT3G42570, AT5G62560, AT4G22066, AT3G48770, AT2G10265, HON4, IDD5, AT3G17060, AGC2-1, AT5G11930, VIIIA, AT2G42760, JAL34, AT3G12970, bZIP6, AT2G05171, AT3G15980, MIOX5, AT1G70600, AT5G03380, AT1G71430,
AT3G12965, AT3G22436, ABA4, BGLU1, CYP72C1, AT4G28811, ATOEP16-4, ATRZ-1A, IP5PII, ACL, AT3G48298, AT3G45220, GA2OX7, MGP, AT2G36180, mMDH1, CASP3, CDPK2, AT5G40590, AT4G16155, EML3, LCB1, AT3G02060, AT2G32850, PAS1,
WAVE2, AT1G26900, AT3G23950, AT3G04970, AT3G50990, AT1G49990, FIB, AT5G22100, AT5G60370, AT1G16500, AT1G53110, SMZ, STP1, AT4G31875, AT2G10260, TIC, AT5G18850, AT5G51930, AT3G57460, AT1G25300, AT5G58790, AT3G30849, AT1G17500, HB-3, MDH,
AT5G42610, PEN2, AT3G20350, LCBK1, AT1G61440, ATL4H, CYP83B1, AT2G16005, BBX12, LUL2, AT5G38910, AT1G49220, AT3G14360, AT4G13730, AT5G45960, CPFTSY, SLP2, MIR159a, bZIP44, LBD11, scpl36, AT3G24130, AT5G11340, BOR5, AT3G58980,
AT2G05801, AT3G21460, AT4G32295, AT1G45150, AT3G01360, AT5G02550, AT5G22280, GSTF9, AT1G22030, HB21, EEL, AT3G50940, LRL2, AT5G26020, AT2G40240, AT2G21680, AT3G29120, AT2G43610, AT3G11210, GLOX1, AT1G73920, AT5G48710, PKP-BETA1, AT4G22240, AT1G75960,
AT5G10830, SRF5, AT1G36960, AT5G54700, AT5G42280, AT2G31790, ZAC, TOC33, AT1G79620, WNK5, AT4G29750, AT3G07670, AT2G33205, AT4G22592, AT3G53950, AGL66, NIK3, WRKY40, ERD5, AT1G32420, AT4G19950, ML2, AT3G15350, CPN10, HAF01,
AT4G26910, GAD, ABCB2, AT1G16515, NIP6;1, GCS1, ATM1, AT1G20480, RALFL19, AT1G10380, AT2G37900, TPPI, AT5G42700, AT1G08760, AT3G62890, CRF3, AT2G23020, AT3G06470, AT5G51795, AT3G52830, AT3G61900, TFL2, AT1G01660, LOV1, AT5G43180,
PYL7, AT5G63350, AT3G22150, AT4G21420, PAS2, AT4G07525, AT2G05820, AT5G58160, AT3G02290, AT5G13181, AT2G40440, AT1G49550, PIN4, AT2G36650, XTH13, GLK2, AT2G07806, AT3G28790, AT3G19030, AT5G27845, AT5G45650, AT2G03932, AT1G01150, CP5, CYP71A21,
MLO1, AT1G19690, AT2G20480, AT2G34360, ATG6, DTA2, AT1G51270, AT5G39910, HAI3, AT2G23171, AT3G53250, RFNR1, AT5G39380, AT1G73700, AT2G04200, AT2G25730, AT3G61820, TPK4, AP3, AT4G04680, AT2G05590, AT1G16480, LOG2, AT2G38646, AT1G02360,
AT5G07360, AT5G51130, AT2G43860, AT4G04940, AT5G27870, AT5G16030, AT5G64430, VAG2, AT1G18060, LACS1, AT5G45220, PNG1, AT3G09580, BPS1, AT2G05765, AT1G23850, WRKY22, AT4G10000, AT3G13225, RHM3, ARR3, GSTU20, KCS6, AT1G20360, ZW2,
SP1L5, MYB3, AT2G38520, AT5G10580, AT3G44175, AT2G27280, AT2G03260, AT5G18430, AT2G02835, AT2G07699, AT1G76920, OBE1, AT4G34760, AT2G12400, AT3G03776, AT5G60080, AT5G35605, AT5G10820, THO5, AT1G43575, PnsL2, AT1G27900, NRT1.7, AT2G02410, AT2G22345,
AT5G24210, CNGC18, SZF1, SWEET7, AT4G32950, CIL, PRHA, TBL16, AT5G45540, RPS18C, AT5G27930, KAC2, AT3G21320, AT2G35840, AT3G29769, MYC4, AT3G15870, AT4G20430, MTPB1, LON4, AT2G30000, AT4G20080, AT3G50730, SCL33, BIN4,
AT4G01870, AT1G52342, NUC, GolS4, AT5G16200, CERK1, SVL4, AT1G23940, CDS5, AT1G49450, DCP5-L, AT4G00305, AT2G25330, AT1G76840, QRT1, AT4G26470, AT1G56085, AT1G02460, AT1G62490, KCS13, AT1G27595, CYP71B6, AT3G24517, AT1G55700, PRA1.B4,
UMAMIT32, MIR393a, EMB3136, PEX11B, AT1G01570, AT3G27809, AT1G44830, AT5G66650, CDL1, AT3G30650, AT2G25790, CYP82G1, PUB24, PGSIP8, DCL1, AT5G44680, FLN1, AT1G14430, AT1G31355, AT5G39570, ATCSLB05, AT1G54926, SIG4, APC4, SKS6,
AT2G37600, PGP1, AT1G09280, AT1G24485, AT4G28010, AT3G55240, AT1G68240, AtATG18a, NAC101, FTRA1, AT5G28415, AT2G34510, MCCA, AT5G42620, AT2G29780, MYB73, AT3G20610, XTH11, AT1G55140, AT5G28487, AT5G06490, AT3G59980, AT2G32640, AGL12, AT3G51150,
PLDGAMMA1, CLE40, ARP4A, AT1G15002, AT5G35180, AT2G17960, AT1G47271, AT1G22060, AT1G21530, DEAR2, AT3G29660, AT1G79130, AT2G01810, AT1G54120, AT1G73860, bZIP42, GPAT6, AT1G75570, KCS11, AT1G16570, AT4G31150, AT5G59050, AT2G01610, CHX12, AT5G41460,
AT3G25270, NRT2.6, AT5G27180, AT5G17570, AT5G07380, AT2G27520, AT5G49400, CRR42, MYB15, AT3G58140, AT1G31935, KAN2, RDR6, AT1G47530, CPK29, sks15, AT1G47610, MBD9, AT5G16230, GAMMA CA1, AT1G68500, AT2G18110, AT1G66760, AT1G14600, PFA-DSP1,
CSLA10, GSO1, AT1G73930, SAUR36, HESO1, 5PTASE13, AT5G41970, AT3G23760, AT4G00780, AT3G24612, AT5G56850, AT1G60320, AT1G36330, AT3G47940, AT3G46340, AT1G67660, AT1G76600, RbcX1, GDU1, AT3G16432, AT3G52100, AT1G13340, CAF1b, AT1G33790, AT5G23920,
AT4G30970, AT5G41840, EDR1, HPL1, ECT2, AT3G61571, MCA2, AT2G18150, CIPK9, AT1G14210, AT4G30400, AT5G32690, XIP1, AT2G32220, RLP43, AT2G28400, DRNL, AT4G39610, MIR161, IOS1, AT1G78860, AT4G15160, CAB1, MYB28, AT5G26690,
MOL1, AT3G05160, AT3G23620, ROPGAP3, AT3G28770, BAT1, AT5G59610, PIF7, ILP1, AT2G36030, AT2G28120, AT3G11385, AT2G33220, AT5G40790, AT1G72410, YUC6, CYP86A2, GCP4, AT5G23665, GDI, AT1G31300, THA1, AT3G50590, AT4G39404, CALS1,
AT3G51190, AT3G26770, SAG29, ACC1, ABCG19, AT3G59020, AT3G25610, ATPXG2, AT5G02740, AT1G36200, LSU2, AT4G13495, AT5G10630, AT1G67580, AT5G50230, AT4G14905, LTPG2, CML38, AT5G11350, AT4G22960, AT4G30790, AT5G63740, AT1G75370, AT2G37880, ACR4,
EPR1, FAO3, AT2G37310, FCA, ZIP5, EBF1, GH9C2, AT3G22210, GulLO7, FTSH1, MIR169n, AT1G61100, MIR159b, TPS10, AXR3, RR19, AT4G07706, AT4G08151, AT4G11870, AT5G61590, AT1G64540, MYB58, AT5G41130, AT1G66630, AT2G33720,
AT5G35935, BGAL15, SBT3.5, ZFHD1, AT4G20190, AT1G28400, RLP18, NMT2, AT1G54920, MAPKKK15, PIRL5, AT2G41410, AT1G52140, MAA3, HB-8, AFB3, AT3G23510, SUS4, CRK34, MAKR1, AT2G24255, AT2G21090, GAD2, AT3G20380, AT5G39995,
AT4G15075, AT1G01305, AT2G05753, AT1G16510, UMAMIT4, ALPHA-SNAP2, AT5G15390, AT4G15960, AT2G37520, BIK1, BRD4, AT4G38280, AT1G13310, AT1G78172, AT2G17525, AT1G13360, AT3G18360, AT4G02660, AT4G08580, AT5G11810, AT1G18773, GAPC1, AT5G64343, AT4G32460, GLR3.5,
BON3, TAA1, AT5G16170, AT1G48325, OPR1, AT3G04050, TOM20-4, AT3G61610, LBD2, AT4G15690, AT2G14692, AT1G50732, AT5G16350, AT5G14890, UMAMIT35, AT3G19690, AT5G01720, AT1G63100, ATLIG4, AT3G33570, ERF6, SAHH2, AT4G19239, NRPA2, AT5G63085,
BBC1, SYP41, AT1G06500, AT3G59850, AT1G80450, AT5G57060, SCAB1, AT5G62210, AT2G18570, FAF3, AT4G07524, AT3G43540, Tic20-I, SHR, HSL1, AT5G08480, EXO70E2, AT2G04840, GRF7, QWRF2, AT2G23360, AT3G43990, AT1G71480, AT3G17570, AT2G37420,
AT1G64910, LHCB2.1, AT4G07943, CESA10, AT5G49350, LCR84, GulLO4, AT4G31240, AT5G08270, AT1G05710, AT1G29080, AT5G51780, AT1G31030, AT1G32190, AT4G11521, AT2G38000, AT5G62460, AT1G34545, AT1G27435, HSF3, AT5G41710, AT4G15660, VSR2, AT4G20200, RABA4B,
AT1G20240, AT2G28920, MIR172d, AT1G53420, AT1G49460, TBL21, AT1G22490, AT3G10590, AT4G08351, RPP4, PSAF, PDE135, AT2G16980, AT3G42313, AT1G60095, MPK17, RAN4, AT3G29760, AT2G27680, AT1G05790, AL1, AT1G20790, ABCI21, AT5G46810, AT1G60890,
ABCC2, AT1G26170, AT5G42730, ABCG37, AT1G33840, AT1G24030, AT3G54440, AT4G00752, AT3G43090, AT1G42410, AT5G06800, AT1G42480, AT5G23035, scpl3, AT4G08145, AT2G23321, CLE7, ARK2, EMB3123, RHL41, ELF7, SIEL, AT3G57810, AT1G32460, AT2G32235,
ATTPPA, CYP71A26, AT3G33178, AT5G57340, AT3G54070, AFB5, AT1G48190, AT3G24506, GASA6, AT5G64541, AT1G15610, SAC51, AT1G21000, AVP1, XTH12, AT4G24970, JAG, AT5G14035, PIP2;5, ST4B, AT1G27285, AT2G34355, UGT71C2, AT4G12270, AT1G75600,
AT1G32020, AT5G15546, AT5G51390, AT3G06590, AT3G05610, BGAL14, AT1G67910, AT4G13000, PHI-1, AT2G20780, AT2G06710, AT3G43840, TET17, AT1G02060, CRK20, AT3G07690, AT1G57580, AT3G11770, AT4G04140, AT2G36210, scpl22, AtSPO22, AT5G64120, GLR2.4, AT2G41473,
AT3G48440, LSH6, AT4G36180, VSP1, RUS2, PD1, WRKY42, LBD40, LEW1, AAC1, MAPKKK13, AT4G36590, SMO2-2, AT1G30720, TSB1, TPS03, AT2G01840, AT1G70160, AT5G38310, LRX2, AT5G48385, PR5K, AT1G70790, WRKY53, RR16,
MOS7, PPAN, AT5G60980, LARP6b, AT3G20220, AT1G33970, AT2G42350, AT4G32870, AT3G02710, At17.1, AT2G25740, CVP2, AT1G54520, AT4G18450, AT2G26800, AT3G61500, AT-P4H-1, AT1G55915, AT3G22060, AT5G20950, AT5G49690, AT1G26090, ERD9, RLP11, AT1G63300,
CPK17, AT1G11090, SGP2, AT1G03520, AT5G48430, HAT9, AT5G39370, NAMT1, AT1G18485, PDLP8, AT1G33500, NUDT7, AT3G07340, MGDC, AT4G17390, AT1G13380, PI-4KBETA1, AT2G30670, PFK3, AT2G17500, AT1G67820, AT1G36570, AT5G35680, AT5G61610, CID9,
AT5G08060, AT5G42560, KRP2, MBD6, AT5G42860, AG, AT4G04635, WOX11, AT5G66340, AT2G07505, sks13, AT4G26095, AT4G15730, JAL33, AT3G52550, AT4G32560, RKF1, AT1G76590, GATL3, AT1G17400, AT4G35500, AT3G02370, AT2G16550, AT5G20080, AT5G25050,
DDB2, AT3G43572, YUC4, MPK9, AT2G03640, MYB97, AT3G63270, FBS3, AT5G53490, TRXF1, DIN10, Pnsl5, PI4K GAMMA 7, MAP70-3, AT1G76830, AT2G25460, POLD4, AT1G70020, AT4G25290, NUDT22, PUM6, CRF2, AT3G19895, ABCF2, AT5G45280,
MEB1, AT4G17200, WRKY55, PRS, TAS3b, PDE345, AT2G33280, AT5G58800, AT5G02830, AT2G38410, AT3G25725, AT1G75050, NRAMP6, AT5G47590, AT5G19070, UBP1A, AT4G09830, AT1G09490, AT5G21070, AT1G28630, AT1G78400, AT1G01980, AT5G26600, ECIP1, TCP16,
CNGC17, AT2G42180, PIP1A, AT3G01690, AT1G64610, AT4G39270, AT5G49465, ATM, AT2G40250, HCF243, NAC061, EXL2, AT5G23989, AT2G19970, AT2G32645, PP2A-3, AT1G11940, LHCB2.3, AT2G48020, AT3G17100, ASN2, AT1G33925, PERK7, GulLO1, MP,
AT4G20320, ABCC3, AT3G58770, GT13, LAX1, AT5G40720, AT5G11560, AT1G47655, EXL5, AT3G49220, SK1, AT3G55252, UBC4, TLL1, AT5G58030, AT1G51980, AT1G47497, AT1G64850, LBD39, AT1G77765, ALL1, AT3G58670, AT5G16650, AT3G61825, OPT6,
AT2G28090, AT4G28140, GUN5, SNRK2.2, AT1G56290, AT5G65305, AT4G17520, AT4G37180, Phox4, ATSAC1B, HSFC1, AT2G44820, AT2G02640, NIT4, ARF11, AT3G33201, ATCES1, AT5G37870, AT1G03440, AT5G37920, AT3G60260, AT4G16008, AT2G17490, HA7, PAD4,
CAM2, AT2G36053, AT3G26430, AT1G78830, LCR68, AT5G20760, AT4G06528, RGD3, AT4G01455, WOX12, AT4G06599, AT3G03140, SUF4, AT5G40540, TCP-1, AT3G32964, AT1G48080, SKP1, UKL5, NAP5, AT5G23280, AT1G22100, AT3G20280, FBP, AT1G22160,
GRF8, AT1G77330, TOPII, GPAT5, AT1G21320, SCPL51, IDH-V, AT3G26990, PHE1, AT3G27570, AT1G29740, AT1G58230, FRO1, AT1G02960, AT1G52100, AT4G27510, AT3G16280, AT2G16660, AT3G30711, AT2G03810, LGT8, AT3G43750, AT3G21295, AT1G31335, CH1,
NF-YB13, AT1G56020, AT2G11240, AT1G02040, SUT2, AGP26, RING, AT4G29790, AT2G04220, ARF20, STP6, AT5G16210, NRPD1B, PUB17, SNC1, AT5G40900, AT2G44940, AT1G59970, AT1G01300, ATS3, AT1G75770, AT5G18407, TT2, NF-YA8, AT3G09470,
SUVH6, GEA6, AT5G19095, AT2G42320, AT5G28667, AT3G06640, AT4G32800, AT1G43290, AT1G69730, AT3G60920, DGK7, MYB107, AT4G05360, AT4G14819, AT1G43860, CLE9, AT3G48185, AT1G58248, AT5G19950, AT1G79740, AT2G20920, AT4G24920, AT1G05770, AT1G45545, SCR,
AT1G66210, BEH4, AT1G11112, HMG1, AT1G22580, COL5, RBCS1A, AT3G50764, AT3G29650, CAF2, AT1G77270, AT5G07040, AT1G58643, AT1G10980, AT5G28641, AT4G17020, CYCB3;1, IQD13, AT5G03350, AT1G02020, AT1G30050, AT5G57480, AT1G80020, MPL1, AT4G00500,
AT3G03400, SYP123, AT5G56310, AGP41, SSL4, AT4G19770, PFK4, RTM1, AT4G04985, AT1G04790, HISN6B, AT3G17225, EXPA20, AT2G36630, AT1G06002, AT2G42450, PDK, AT1G63600, VIP4, BTR1L, AT1G76960, MYR2, OZF2, AT3G55600, AT2G28605,
AT5G23235, HMA2, AT1G27385, AT1G10300, AT2G44140, AT1G18280, AT4G18840, AT2G06040, MAF3, PK1B, J11, AT1G60520, AT3G23955, AT2G16592, AT2G43740, AT3G26010, AT4G06598, AT1G43230, RAB18, AT5G05800, AT1G22470, AT4G09430, AT1G69760, AT3G62735, SCRL9,
LUL3, AT4G10390, AT1G80325, TOP1BETA, AT1G66100, AT4G02250, AT2G03955, AT5G02950, AT5G28885, CYP706A7, AT2G25130, WRKY17, AT1G42530, ERL1, AT1G01130, AT5G67140, AT1G34330, ADS1, AT4G28160, AT1G62420, AT3G13660, AXR4, AT3G21371, AT1G62780, AT2G31005,
AT4G17565, MYB36, PA200, AT3G19035, AT2G41810, AT5G45640, AT5G19170, MSL3, AT5G22970, AT3G24690, AT1G30320, SDR2, AT5G37570, AT3G15604, AGF2, AT5G52030, AT4G13600, MYB23, AT5G49525, AT3G45430, AT1G04910, RCA, AT4G35750, AT2G18969, UBC10,
AT5G58920, PP7, COR413IM1, AT1G54575, PRA1.G1, GLX1, AT3G49930, PAP1, AT5G21100, GSL05, AT1G13448, AT4G04130, AT5G17910, KAC1, AT1G68400, AT2G28980, ABCG23, AT5G55690, PRMT3, AT4G14805, AT5G28053, SNRK2.7, CER3, AT1G29355, AT1G54870,
ABCG39, HVA22K, DPMS3, AT2G04845, ASPG1, AT3G17110, AT5G28150, ERO2, AT3G21900, CLE2, PAB6, AT3G09930, AT1G14820, AT1G29770, MLO12, AT4G36850, AT5G49420, PLT2, AT5G56480, AT1G80430, AT5G24220, AT1G02305, ABCG3, AT3G01490, CYP706A3,
HCT, AT3G59250, AT1G47395, ESC, AT1G65550, ATMYC1, PME5, AT3G15040, AT3G02125, AT3G46280, PE11, PKDM7D, AT3G47160, AT5G18600, AT5G35400, AT1G71870, FMO GS-OX1, SEP1, AT4G12370, AT1G44760, AT3G02840, AT5G01750, AT4G00750, TCH3, AT5G06330,
AT2G23945, AT5G61400, LSH5, AT5G25850, HIRA, WAKL5, MIR390a, AT3G46260, AT1G75717, AT1G55964, AT1G50130, SOB5, NAC097, AT3G58130, AT3G27410, AT1G33080, scpl38, AT1G54385, MIR402, CRK1, AT5G58840, AT2G38480, AT3G60320, AT1G31550, AT5G27760,
AT3G21570, AT5G27690, AT4G20800, MIR398b, AT5G49370, AT2G28710, AT5G03250, SPDS2, FEI2, GS1, AT3G51090, RSL2, AT2G31010, AT1G73850, PIP5K6, MYB85, AT3G51410, AT5G19110, AT5G55893, CRR4, PRA1.B2, HHP2, AT5G67020, AT1G09400, GLX2-5,
AT2G42955, AT1G63870, AT3G28370, AT2G31240, RPF2, PUM20, MPK18, OLEO3, RR24, ABCG21, BSK4, ARR9, AT3G25600, AT5G07980, AT2G07687, NMD3, SWC2, AT5G65340, AT5G20190, Tic22-III, AT1G15540, KCO5, UBC19, AT5G19750, AT1G48745,
PUM10, AT3G51470, SPPL4, AT5G01960, AT5G07260, AT5G07850, MLO3, AT4G34950, LRB1, AT2G14460, AT1G72250, AT5G25320, PKP-ALPHA, AT2G42960, AT1G07400, AT4G38060, AT1G52000, PLIM2b, DGL1, AT3G04920, CYP71A28, AT3G22520, AT2G37440, AT3G28715, PKS4,
AT5G26630, ABCG7, ARAD1, PBC1, AT5G37450, AT4G10140, AT5G03310, AT5G01110, CTF7, AT1G68570, ALMT1, AT3G47590, AT5G47180, FRS10, MYBC1, AT1G15415, AT1G06650, AT5G54040, AT3G22560, AT5G42120, BEH3, OFP18, AT3G62460, AT3G05390, UMAMIT31,
CKX5, RBOHB, AT1G29100, GSA2, AT5G47490, AT3G59240, AT1G63140, CYP94D1, QRT2, AT5G25040, MIR156d, MIND, CLV3, AT1G56470, AT5G38840, AT2G47210, EXL4, ATBFRUCT1, AT3G44970, AT3G43310, CRK23, SGR9, AT4G38340, AT2G44995, AT2G47850,
AT3G20820, AT3G11680, AT5G40920, AT5G28642, RK2, SDG29, AT4G19090, AT1G73580, UPL6, OTP81, XBAT31, AT3G29170, DIN4, AT1G66260, AT1G19840, AT1G06645, AT5G14710, GA2OX4, AT5G17560, AT5G67550, BIOF, AT3G32980, AT5G29560, CYP81G1, AT5G03620,
IRX14, AT5G28960, SHY2, AT4G16560, AT3G55140, BTI2, AT4G37520, AT4G25020, DND1, AT2G01800, AT5G14920, AT5G26670, AT3G60540, AT1G02030, AT1G03250, AT1G43897, AT1G04425, AT2G20790, AT5G15740, AT1G80620, AT1G55950, AT5G10020, MKK10, AT1G70280, AT4G21970,
EDA40, UGT78D2, TIM8, AT5G56370, EXL3, AT2G38920, AT2G46915, AT3G63095, AT4G01090, NRPB10, AT3G09030, FIB4, AT2G14870, AT4G22650, OFP13, AT4G06750, AT5G28500, AT3G03680, CYP707A3, AT2G41231, MIR172c, EMB3003, LACS2, MYB53, CYP705A3,
ARC3, AT1G07030, GSL11, AT2G44070, WRKY71, AT1G65210, AT4G08455, ABCC6, AT1G65642, SWEET16, AT4G11160, AT3G06665, AT2G06750, AT1G56140, TIM23-3, AT1G34280, AT3G45638, AT1G01630, PLC8, AT4G13110, AT3G07010, AT5G04970, AT3G12830, AT2G45540, AT3G43158,
CCP2, AT4G06565, DEK1, AT4G01335, AT1G43330, SDR4, NAC010, AT5G62340, HAM3, AT1G47520, AT4G17765, AT1G50630, AT1G23390, CAM6, AT1G57600, IPT7, XTH10, AT1G12450, CYP709B3, SCE1, WAKL2, bHLH121, AT3G22235, pEARLI4, CLE19,
AT3G60164, AAE11, MED19A, AT1G78850, AT3G55080, IYO, PGGT-I, AT4G02170, AT3G10912, AT1G77280, AT2G31345, CSLD5, PGP10, AT5G22840, AT1G80440, AGF1, AT-HF, AT5G12323, AT5G10800, AT4G37820, AT3G57540, AT2G41130, GRP5, AT5G03370, NP2,
AT3G16560, PYR1, TPPB, AT5G06265, ANT, WCRKC2, STY46, AT5G38260, TY1, AT3G22690, AT1G68630, AT4G38030, AT3G48120, AT3G29820, TOP1ALPHA, RTFL1, AT1G70209, AT4G33145, MSRB7, AT5G54410, AT1G19750, AT5G63180, AT1G23640, AT1G73380, AT4G38225,
AT1G15090, AT5G01590, AT3G06620, AT2G35030, AT2G13750, MIR447a, AT1G04090, AT5G56990, AT3G20460, AT2G12000, AT5G33370, AT5G22555, AT2G26390, GR-RBP2, FRA8, AT4G32990, AT2G01580, AT1G15450, AT4G30450, AO1, IRX14-L, AT2G06690, AT3G49950, p24delta5, FKBP53,
AT1G49750, AT4G19140, AT5G28700, AT5G67430, AT3G13662, AT3G47250, GT2, AT4G04960, AT2G44700, AT4G24200, AT4G07324, AT2G22900, AT1G13970, HAI1, AT1G79160, AT1G71866, AT1G55790, AT1G72890, AT1G71420, AT3G20870, AT5G08180, AT4G19130, ADF5, CCS52A2, AT1G30030,
AT1G53820, AT4G30000, AT4G13470, AT2G24395, IPT2, NET2D, AT5G01420, ATCHR12, AT1G51440, AT5G61170, ZF1, LACS4, AT1G72230, ftsh3, XTH6, HCC1, AT5G61865, AT3G29156, AT3G21140, GONST2, TDR1, EXP3, AT5G08570, AT4G37550, MYB64,
AT4G26630, CSI1, AT5G34840, ZIP7, AT1G15200, EMB3010, ORP4A, DMP1, FBH4, AT1G53410, ILA, PRL1, AT1G67590, AT5G11242, AT4G01460, CYP71A25, VND1, AT4G28550, AT3G59300, SCRL18, AT5G19860, AT3G12470, RECQ4B, AT2G15880, PR5,
AT3G51238, AT1G61360, TRM28, AT3G15480, AT5G38940, WNK2, CSLG1, AT1G76290, AT3G60110, AT4G19380, AT5G50860, AAE1, AT4G21620, AT3G43910, AT3G18450, AT1G73980, MAC5C, AT5G19760, GPAT4, AT5G35810, AT5G62570, ACC2, AT5G42645, LOX3, NAC070,
MAC3A, HAK5, AT1G27400, SDG2, SUC2, AT5G19485, AT3G09800, NAC090, KRP6, VIM1, FD, AT4G16695, LST8-2, AT5G24600, AT2G12083, AT3G06070, ARI13, AT3G44080, AT5G52410, ENP, EMB1873, AT1G24620, AT5G22550, AT1G37180, sks16,
LBD38, AT5G51740, LAP2, GPAT1, AT5G18640, MNP, AT4G34790, MYB111, AT2G36410, AT1G68180, TRFL5, AT3G26480, UFO, AT1G43630, HAT3.1, AT2G37650, AT4G32140, PMEI1, KUP11, BCDH BETA1, AT1G67510, AT4G36130, CAMBP25, WNK9, SS4,
AT1G17200, AT2G19120, AT5G04700, LECRKA4.1, AT5G10278, THI2.2, COX6B, MIR169c, ACP1, PRX52, CNGC15, AT5G55560, AT4G22505, AT3G26742, AT5G57391, OFP6, AT3G62010, ARF10, AT4G28360, OPT3, AT5G44410, BKI1, GLIP2, AT5G51800, ROS4,
FUS6, RLM1, AT3G12840, ALMT6, AT2G27240, AT1G68526, AT2G32760, DHS, AT4G17680, AT3G27640, AT4G16430, emb1345, AT1G50920, GLR2.8, AT4G39760, RCAR1, AT1G63010, AT2G46060, AT5G59390, OSB4, AT5G53486, AT5G06165, AT2G01990, AT1G49570, ABCC5,
AT3G24150, AT2G41233, GDPD2, AT4G40011, EXT13, WRKY23, GR, YUC3, AT1G21480, AT5G22610, RAP2.10, AT4G22320, AT5G17070, AT4G33780, AT5G01732, AT3G18180, AT1G61090, MCT2, TT12, SOT18, MYB40, AT5G36090, AT1G26470, RTFL10, CAD1,
UBP27, AT5G10150, AT1G02813, CPL3, CYCA3;3, ACLB-2, AT2G45720, MYB108, AT2G01023, AT1G16700, YUC10, PSBO2, TRP1, AT4G25300, AT1G80640, AT4G29200, SVR1, AGP4, PEX11C, AT2G13350, AT3G21770, AT4G27560, AT3G43510, TOE2, AT4G07932,
AT2G26840, AT5G03285, AT3G17261, AT2G37035, AT5G40250, AT1G68350, RGTA1, AT3G60910, AT3G08530, AT5G30490, AT1G07270, AT2G46493, RPS4, IBS1, AT5G36080, AT4G06694, AT5G61050, AT1G75140, AT2G47250, POL, AT4G16230, AT1G13200, AT1G06090, AT5G42200, NAC015,
AT4G23000, MYBR1, AT5G35555, ORP4C, CSLB06, AT2G30310, AT4G39750, AT1G64700, AT1G77800, AT4G25920, AT5G24390, ADT5, SETH2, AT2G40925, AT5G04690, AT5G11900, AT5G55507, AT4G21895, CDT1, AT3G18950, AT5G07225, SOS2, AGP16, TES, TTR1,
AT3G61920, CSLG2, AT1G28640, AT2G23160, AT3G21470, AT4G25800, TWN2, PSEUDOSRKA, AT4G00560, AT5G02385, AT2G11330, PRP40C, OBP4, AR192, AT3G44190, AT1G76405, AT1G51790, AT2G33180, AT5G52010, AT2G14380, AT3G50710, AT3G13650, AT1G67060, HYD1, AT3G29153,
MIR398c, TBL12, DREB19, AT3G60690, BIGYIN, AT5G28200, AT2G44800, LBD18, RIPK, AT1G75590, MYB120, AT3G06180, LSH3, AT1G67700, AT2G06170, AT1G33810, NCED4, JAR1, AT5G62900, AT1G19240, AT1G52211, AT4G37950, DPA4, AT5G44572, LBD20,
GA2OX2, AT3G11740, AT1G01180, AT1G14890, AT2G21990, AT4G15061, AT4G11310, ESE2, AT3G18560, AT2G14095, AT4G30250, UTR5, AT1G20490, HSL2, NAC032, NF-YB12, AT4G16900, AT2G37730, AT4G28564, AT2G42670, CTC1, AT1G43886, AT2G39870, CYSD2, AT3G05937,
BGLU44, AT3G45775, GSH2, AT3G48205, HIT1, ABCG35, PDF2.1, AT1G07728, AT5G14090, AT5G12010, A/N-InvB, AT3G56220, RH1, PP2A-1, RGP2, ATAF2, AT1G47465, AT5G26190, AT4G31210, AT1G10990, RGP5, ABCG25, ASPGB1, AT3G10760, MYB86,
MC2, AT2G33690, AT3G60490, ABCC11, AT5G38212, UVI4, AT1G48170, AT3G15534, AT5G64710, AT3G20555, STRS2, PKT4, AT5G47090, GA3OX1, RARE1, AT1G50650, PAP10, TRN1, AT4G16810, LCR69, AT1G66940, AT1G12000, AT3G29560, AT4G32420, AT3G20360,
XTH25, AT1G46120, HB53, LHT1, AT2G18465, ABCI8, AT3G61160, AT1G65090, AT1G50330, GA2OX6, ALE1, AT1G25460, AT2G21220, UBP11, AT2G22180, AT3G20850, AT1G56040, AT5G52450, AT3G21933, AT1G26140, AT5G49555, SK 11, VFB3, URE, AT5G24840,
BMY2, CYCD3;2, AT5G23027, ADPG1, AT3G55390, MAKR3, AT1G32740, AT2G01372, AT4G14403, AT3G11960, AT3G61680, AT2G33320, AT5G61470, AT4G28800, LCR33, AT4G29310, KCS9, AT3G48970, AT4G36245, AT5G43410, AT5G60680, HOS3-1, AT3G57730, P1R3, RTFL21

Transcription factor: NIG1 (AT5G46830)
